Organism: Homo sapiens
Source: Human Phenotype Ontology gene annotations

Genes with this phenotype in their diseases (3):
- BRF1 (BRF1 general transcription factor IIIB subunit): Cerebellar-facial-dental syndrome (ORPHA:444072, occasional)
- CCN6 (cellular communication network factor 6): Progressive pseudorheumatoid dysplasia (ORPHA:1159, frequent)
- PUF60 (poly(U) binding splicing factor 60): 8q24.3 microdeletion syndrome (ORPHA:508488, occasional)

Phenotype: Infancy onset short-trunk short stature
A type of disproportionate short stature characterized by a short trunk but a average-sized limbs with onset in infancy.
Identifier: HP:0011406
Synonyms: Short-trunk dwarfism, identifiable in infancy
Parent terms: is a Disproportionate short-trunk short stature
